Disease: hereditary spastic paraplegia 73
Species: Caenorhabditis elegans
Database: Alliance of Genome Resources disease annotations
Description: A hereditary spastic paraplegia that has material basis in mutation in the CPT1C gene on chromosome 19q13.
Identifier: DOID:0110818
Synonyms: autosomal dominant spastic paraplegia 73; autosomal dominant spastic paraplegia type 73; SPG73
Parent terms: is a autosomal dominant disease; is a hereditary spastic paraplegia
Evidence codes: IEA electronic annotation

Associated genes (2):
- cpt-1 (carnitine O-palmitoyltransferase): implicated via orthology, IEA based on CPT1C (Hsa)
- W03F9.4 (Choline/carnitine acyltransferase domain-containing protein): implicated via orthology, IEA based on CPT1C (Hsa)
